Organism: Homo sapiens
Source: DisGeNET, all sources
Class: Disease or Syndrome

Score 0.1 to 0.3 (34):
NR0B1, SRY, KISS1R, AIRE, CTNS, DUSP6, EIF2S3, FGF8, FGFR1, FSHB, NR5A1, GNRH1, GNRHR, ANOS1, KISS1, MEN1, SOX3, SOX9, TAC3, TACR3, WFS1, ALMS1, FGF17, AIP, HS6ST1,
NSMF, DHH, CHD7, WDR11, PROK2, CDH23, SPRY4, PROKR2, CISD2

Score below 0.1, mostly text-mined (16):
- AMH (anti-Mullerian hormone)
- AR (androgen receptor)
- B4GALNT1 (beta-1,4-N-acetyl-galactosaminyltransferase 1)
- INSL3 (insulin like 3)
- LEP (leptin)
- LEPR (leptin receptor)
- LHB (luteinizing hormone subunit beta)
- LHCGR (luteinizing hormone/choriogonadotropin receptor)
- PCSK1 (proprotein convertase subtilisin/kexin type 1)
- SPAG5 (sperm associated antigen 5)
- BOLL (boule RNA binding protein)
- L3MBTL2 (L3MBTL histone methyl-lysine binding protein 2)
- G6PC3 (glucose-6-phosphatase catalytic subunit 3)
- CYP2R1 (cytochrome P450 family 2 subfamily R member 1)
- RXFP2 (relaxin family peptide receptor 2)
- SOHLH1 (spermatogenesis and oogenesis specific basic helix-loop-helix 1)

Disease: Testicular hypogonadism
UMLS: C0151721
